Organism: Homo sapiens
Source: miEAA, miRBase Seed family mature

microRNAs (1):
- hsa-miR-6758-3p

microRNA set: CUCAUUC
